GO term: regulation of mast cell chemotaxis
Species: Homo sapiens
Database: Gene Ontology annotations
Description: Any process that modulates the rate, frequency or extent of mast cell chemotaxis. Mast cell chemotaxis is the movement of a mast cell in response to an external stimulus.
Identifier: GO:0060753
Parent terms: is a regulation of leukocyte chemotaxis
Regulates: regulates mast cell chemotaxis
Child terms with annotated genes: positive regulation of mast cell chemotaxis (6); negative regulation of mast cell chemotaxis (1)
Aspect: biological process
Evidence codes: IEA electronic annotation

Genes annotated directly (1):
- RAC2 (Rac family small GTPase 2): involved in, IEA

Further genes annotated to more specific terms (7):
PGF RIN3 SWAP70 VEGFA VEGFB VEGFC VEGFD
